phospholipid biosynthetic process
Caenorhabditis elegans, Gene Ontology annotations

The chemical reactions and pathways resulting in the formation of a phospholipid, a lipid containing phosphoric acid as a mono- or diester.

Identifier: GO:0008654
Synonyms: phospholipid anabolism; phospholipid biosynthesis; phospholipid formation; phospholipid synthesis
Parent terms: is a phospholipid metabolic process; is a lipid biosynthetic process; is a organophosphate biosynthetic process
Child terms with annotated genes: sphingomyelin biosynthetic process (5); isopentenyl diphosphate biosynthetic process (4); dolichyl monophosphate biosynthetic process (2); trans, trans-farnesyl diphosphate biosynthetic process (1); glycerophospholipid biosynthetic process (91); dimethylallyl diphosphate biosynthetic process (1)
Aspect: biological process
Evidence codes: IEA electronic annotation

Genes annotated directly: involved in, IEA (10):
cept-2, acl-1, cept-1, ept-1, psd-1, inos-1, acl-6, pisy-1, crls-1, acl-2

Further genes annotated to more specific terms (94):
abhd-5.1, abhd-5.2, acl-12, age-1, arv-1, atl-1, bus-24, C14B9.3, C56A3.8, cdgs-1, cka-1, cka-2, ckb-1, ckb-2, ckb-3, ckb-4, ckc-1, D1069.3, dgk-3, dgk-4, dgk-5, F30A10.3, F32D8.13, F35C11.4, F36H9.5,
F37B12.3, F49E12.12, F49E8.8, F53B1.2, fdps-1, figo-1, H32C10.1, idi-1, inpp-4B, lfe-2, lid-1, mboa-6, mboa-7, mppe-1, mvk-1, pcyt-1, pcyt-2.1, pcyt-2.2, pgap-2, pgap-3, pgs-1, pifk-1A, pifk-1B, piga-1, pigb-1,
pigc-1, pigg-1, pigk-1, pigl-1, pigm-1, pign-1, pigo-1, pigq-1, pigs-1, pigu-1, pigv-1, pigw-1, piki-1, pld-1, pmt-1, pmt-2, ppk-1, ppk-2, ppk-3, pssy-1, pssy-2, sms-1, sms-2, sms-3, sms-5,
srdf-3, T20F7.3, T23B12.5, T23G11.7, ttc-7, ttx-7, unc-26, vacl-14, vps-34, Y18H1A.11, Y22D7AR.6, Y34B4A.2, Y38F1A.8, Y48B6A.13, Y48E1B.17, Y71F9B.2, ZC8.6, ZK185.4, ZK792.7
